Organism: Sus scrofa
Source: Gene Ontology annotations
Aspect: biological process
Evidence codes: IBA biological aspect of ancestor

Genes annotated directly (1):
- SYNC: involved in, IBA

Further genes annotated to more specific terms (82):
LOC100621351, INA, KRT5, KRT28, KRT82, KLHL24, A0A287BH52, LOC110255312, LOC102164968, KRT40, PKP1, LOC100523670, A0A8W4FGV4, PRPH, PKP2, KRT73, LOC100515166, MACF1, KRT4, KRT84, LOC100525573, KRT75, TCHH, KRT19, EPPK1,
LOC100621639, KRT80, AGFG1, DSP, KRT71, KRT12, SOD1, DES, LOC100516036, NEFM, DST, KRT10, PPL, PLEC, VIM, BFSP2, LOC100524022, KRT74, NEFL, KRT77, KRT1, BFSP1, LOC100155249, KRT26, LOC100623387,
LOC106507258, ATF2, LOC100523123, KRT72, KRT34, EVPL, KRT79, KRT39, KRT15, KRT17, KRT20, KRT18, KRT2, NEFH, KRT23, KRT32, CSNK1A1, SACK1H, LOC110255272, MTM1, LOC100737483, GFAP, KRT25, KRT24, KRT3,
LOC100621844, LOC110260665, KRT35, KRT27, LOC100737030, KRT78, LOC100626722

GO term: intermediate filament-based process
Any cellular process that depends upon or alters the intermediate filament cytoskeleton, that part of the cytoskeleton comprising intermediate filaments and their associated proteins.
Identifier: GO:0045103
Parent terms: is a cellular process
Child terms with annotated genes: intermediate filament cytoskeleton organization (82)
